Gene set: U2 snRNP (GO:0005686)
Species: Caenorhabditis elegans
Database: WormEnrichr library GO Cellular Component AutoRIF
Set type: genes linked to the term through PubMed papers that mention both

Genes (12):
fem-3 mog-2 pkc-3 rnp-2 rnp-3 sart-3 sfa-1 teg-1 uaf-1 uaf-2 usip-1 wdr-48
